Matrix metalloproteinase-16 (MMP-16)
Therapeutic Target Database, literature-reported target

Gene: MMP16
Synonyms: Membrane-type-3 matrix metalloproteinase; Membrane-type matrix metalloproteinase 3; MTMMP3; MT3MMP; MT3-MMP; MT-MMP 3; MMPX2; MMP-X2; C8orf57
Class: Peptidase
EC number: EC 3.4.24.-
Function: Activates progelatinase A. Involved in the matrix remodeling of blood vessels. Isoform short cleaves fibronectin and also collagen type III, but at lower rate. It has no effect on type I, II, IV and V collagen. However, upon interaction with CSPG4, it may be involved in degradation and invasion of type I collagen by melanoma cells. Endopeptidase that degrades various components of the extracellular matrix, such as collagen type III and fibronectin.

Drugs by highest clinical status
Investigative: SL422 (inhibitor)
